# PMC3074954__F1

Organism: Homo sapiens
Source: Harmonizome dataset PFOCR Pathway Figure Associations 2024
Set type: pathway
Association: protein-pathway associations extracted from figures in published literature
Measurement: association by literature curation

ROS have different origins (Pathway Figure Optical Character Recognition, )

Genes (9):
- APTX (aprataxin)
- FEN1 (flap structure-specific endonuclease 1)
- LIG3 (DNA ligase 3)
- PARP1 (poly(ADP-ribose) polymerase 1)
- PCNA (proliferating cell nuclear antigen)
- PNKP (polynucleotide kinase 3'-phosphatase)
- POLB (DNA polymerase beta)
- SSB (small RNA binding exonuclease protection factor La)
- XRCC1 (X-ray repair cross complementing 1)

Study: PMC3074954
Link: https://pfocr.wikipathways.org/figures/PMC3074954__F1.html
